PHACE Association
Rattus norvegicus, Rat Genome Database disease ontology annotations

Identifier: DOID:9003806
Synonyms: PHACES association
Parent terms: is a coarctation of the aorta; is a Neurocutaneous Syndromes; is a Aortic Aneurysm, Giant Congenital; is a Eye Abnormalities
Evidence codes: ISO sequence orthology

Genes annotated directly (1):
- Braf (B-Raf proto-oncogene, serine/threonine kinase): ISO from ClinVar PMID:16523510
